Gene set: Human papillomavirus 143 replication protein (gene: E1)
Species: Homo sapiens
Database: Enrichr library Virus-Host PPI P-HIPSTer 2020
Set type: human proteins that interact, or are predicted to interact, with a virus or viral protein
Resource: http://phipster.org/

Genes (25):
MDM2, SRC, YWHAQ, NPM1, TAP2, SQSTM1, YWHAB, FN1, ATM, YWHAE, TERF2, GRB2, TP53, VCAM1, YWHAZ, YWHAG, VCP, ELAVL1, YWHAH, BRCA1, TARS1, TK1, SFN, STAT3, STAT1
